GO term: transcription regulator complex
Species: Bos taurus
Database: Gene Ontology annotations
Description: A protein complex that is capable of associating with DNA by direct binding, or via other DNA-binding proteins or complexes, and regulating transcription.
Identifier: GO:0005667
Parent terms: is a protein-containing complex
Child terms with annotated genes: RNA polymerase I transcription regulator complex (4); NuRD complex (13); transcription repressor complex (48); snRNA-activating protein complex (3); RNA polymerase II transcription regulator complex (184); RNA polymerase III transcription regulator complex (9); CHOP-ATF3 complex (1)
Aspect: cellular component
Evidence codes: IBA biological aspect of ancestor; IEA electronic annotation; ISS sequence or structural similarity

Genes annotated directly (3):
- SCX (scleraxis bHLH transcription factor): part of, ISS; IEA
- HOXA11 (homeobox A11): part of, ISS; IEA
- FOS (Fos proto-oncogene, AP-1 transcription factor subunit): part of, ISS; IEA

Genes annotated directly: part of, IBA (27):
- RCOR2 (REST corepressor 2)
- NFATC1 (nuclear factor of activated T cells 1)
- NR4A2 (nuclear receptor subfamily 4 group A member 2)
- JUND (JunD proto-oncogene, AP-1 transcription factor subunit)
- LDB2 (LIM domain binding 2)
- NR4A1 (nuclear receptor subfamily 4 group A member 1)
- TRERF1 (transcriptional regulating factor 1)
- SIX5 (SIX homeobox 5)
- SIX6 (SIX homeobox 6)
- CREBBP (CREB binding protein)
- ZNF541 (zinc finger protein 541)
- SKOR2 (SKI family transcriptional corepressor 2)
- PTOV1 (PTOV1 extended AT-hook containing adaptor protein)
- NFATC2 (nuclear factor of activated T cells 2)
- MIDEAS (mitotic deacetylase associated SANT domain protein)
- F1MH28
- MED25 (mediator complex subunit 25)
- SIX4 (SIX homeobox 4)
- SKIL (SKI like proto-oncogene)
- HIF3A (hypoxia inducible factor 3 subunit alpha)
- GPS2 (G protein pathway suppressor 2)
- TCF12 (transcription factor 12)
- TCF3 (transcription factor 3)
- PROP1 (PROP paired-like homeobox 1)
- SIX2 (SIX homeobox 2)
- HIF1A (hypoxia inducible factor 1 subunit alpha)
- JUNB (JunB proto-oncogene, AP-1 transcription factor subunit)

Genes annotated directly: part of, IEA (126):
AATF, AJUBA, ALX1, ALX4, ANKRD1, ARNT, ARNT2, ASCC1, ASCL3, ASCL4, ASCL5, ATF5, BMAL1, BMAL2, BSX, CEBPA, CLOCK, CREG1, DACH1, DMBX1, E2F1, E2F2, E2F3, E2F4, E2F5,
E2F6, E2F7, E2F8, EPAS1, ESR1, FOXE3, FOXF2, FOXH1, FOXP3, FOXP4, GATA1, GATA2, GATA6, GCM1, GFI1B, HAND2, HAX1, HCLS1, HDAC1, HDAC9, HELT, HES6, HNF1A, HNF1B, HOXA10,
HOXB13, HOXD12, KAT5, KLF4, LBX1, LDB1, LEF1, LHX3, LOC132344338, MED17, MED23, MED27, MED7, MEF2A, MEF2B, MEIS1, MLXIPL, NAA15, NCOA1, NCOA2, NFYB, NFYC, NPAS2, NR1I2, NR2E3,
NR6A1, ONECUT3, PBX1, PBX3, PKNOX1, POU2F3, POU4F2, PTF1A, Q09YL7, RARG, RB1, RBM14, RBPJ, RBPJL, RELA, RXRA, SIN3A, SKOR1, SMAD1, SMAD2, SMAD3, SMAD4, SMAD5, SMAD6, SMAD7,
SMAD9, SNAI3, SNF8, SOX14, SOX17, SOX8, SSBP3, STAT3, SUB1, TAF4, TAF4B, TAF7, TAL1, TBX2, TCF21, TEAD2, TFAP2D, TFDP1, TFDP2, TFEB, TP63, USF1, XRCC6, YAP1, YY1,
ZFHX3

Genes annotated directly: part of, IBA; IEA (7):
ATF7IP, EP300, JUN, NPAS4, NR4A3, RBL1, SIX1

Genes annotated directly: part of, ISS (4):
CDK2, CTNNB1, MYOD1, PDLIM1

Further genes annotated to more specific terms (198):
MTA3, NOTCH1, MNAT1, MED4, ASCL2, TAF12, NR1H3, CREB3, POU2AF1, THRB, CCND1, MED24, MED26, STAT2, ATF4, RARA, HAND1, MED16, LOC101906592, MDM2, LIN9, BRF1, MIER1, IL37, STAT5A,
MAF, FOSL2, GLI3, ATF6, CORO2A, MYC, GTF2A1, GEMIN5, TLE3, TAF7L, MAFF, TAF11, TAF13, SP1, GTF2E2, S100A10, BCL9L, LOC511494, MDM4, BDP1, TAF6L, ETV3, CREB1, MED20, MED6,
TCF15, RCOR3, TCF7L1, BRF2, SNAPC3, HLTF, MBD2, ERCC3, BATF2, GTF3C6, ANKRD17, MAML1, GTF2F1, MYF6, TBX15, GTF2H5, CCNH, POU4F1, ERCC2, TCF7, MYCN, GTF3C1, TAF9, HOXB9, BACH1,
CBFB, PHF12, TBPL1, GTF3C3, HDX, MED10, POU1F1, NR1H4, HIPK2, SNAPC5, RXRG, ELANE, RXRB, MED8, GTF2E1, CREM, CHD5, FOXO3, NFE2L2, MBD3, NFIL3, MED31, PRDM10, TAF1, NR5A1,
CDX2, TAF3, CHD3, SNAPC4, GATAD2A, GTF3C4, TAF1D, ATF6B, JAZF1, GTF2F2, WWOX, TAF1A, STAT6, POU6F1, MLXIP, HDAC3, MED18, CTNNBIP1, ATF2, BCL9, MAFG, MYOG, TAF2, HDAC2, MNT,
TADA3, NR5A2, RESTB, CRX, POU2F1, RFX5, DDIT3, DR1, CEBPG, STAT5B, CEBPB, CTBP2, TAF8, TAF5, TAF1C, GATA4, NR1H2, ATF1, INSM1, NEUROD1, LIN52, KAT2A, GTF2H2, CEBPE, RBBP4,
NFYA, DBP, GTF2H1, MED1, POU5F1, GTF2H3, RBBP7, LIN37, KDM1A, ATF7, CDK2AP2, HOXC9, LOC112442960, POU3F3, RFXAP, DDX20, DEAF1, GTF2A1L, FOSL1, GTF3C5, POU4F3, TBP, ARID4A, CHD4, TRIM28,
TAF1B, TAF6, GTF3C2, PPARG, MTA1, AR, MED9, NCOR1, AKIRIN2, MYF5, CRY2, TAF5L, CDK7, GTF2H4, MED14, RCOR1, DRAP1, GTF2A2, MED11, NR0B2, SFPQ, MED22, SDR16C5
